Phenotype: stably decreased rDNA copy number during vegetative growth
Species: Schizosaccharomyces pombe
Database: PomBase single-locus phenotype annotations
Description: A physical cellular phenotype observed in the vegetative growth phase of the life cycle in which the number of ribosomal DNA (rDNA) repeats present in the rDNA arrays on chromosome III is significantly lower than the range in wild type cells, but remains at the same level over successive generations.
Identifier: FYPO:0004825
Synonyms: stably decreased ribosomal DNA copy number during vegetative growth
Parent terms: is a decreased rDNA copy number during vegetative growth

Genes whose perturbation gives this phenotype (1):
- dcr1 (dicer): dcr1delta (deletion, quantitative PCR) PMID:25417108
